Curated Gene Ontology annotations of one organism
Evidence codes: EXP inferred from experiment

endochitinase activity (molecular function, GO:0008843)
- P84754 (Chitinase): enables, EXP PMID:16972135

Organism: Streptomyces violaceus
